GO term: regulation of neuron migration
Species: Xenopus laevis
Database: Gene Ontology annotations
Description: Any process that modulates the frequency, rate or extent of neuron migration.
Identifier: GO:2001222
Synonyms: regulation of neuron chemotaxis; regulation of neuronal migration
Parent terms: is a regulation of cell migration
Regulates: regulates neuron migration
Child terms with annotated genes: positive regulation of neuron migration (1)
Aspect: biological process
Evidence codes: IEA electronic annotation

Genes annotated directly (2):
- nsmf.L (NMDA receptor synaptonuclear signaling and neuronal migration factor L homeolog): acts upstream of or within, IEA
- nsmf.S (NMDA receptor synaptonuclear signaling and neuronal migration factor S homeolog): acts upstream of or within, IEA

Further genes annotated to more specific terms (1):
plaa.S
